Phenotype: decreased size of the proximal tubule
Species: Xenopus laevis
Database: Xenbase phenotype annotations
Description: An abnormal reduction in the size of the proximal tubule.
Identifier: XPO:0103359
Synonyms: abnormally small proximal tubule

Genes whose perturbation gives this phenotype (6):
- cdkn1a.L (cyclin-dependent kinase inhibitor 1A L homeolog): mRNA injection PMID:20539739
- cdknx.L (cyclin-dependent kinase inhibitor xic1 L homeolog): mRNA injection PMID:20539739
- ssbp2.L (single-stranded DNA binding protein 2 L homeolog): morpholino injection PMID:37794075
- ssbp2.S (single-stranded DNA binding protein 2 S homeolog): morpholino injection PMID:37794075
- tsc1.L (TSC complex subunit 1 L homeolog): morpholino injection PMID:24733901
- tsc1.S (TSC complex subunit 1 S homeolog): morpholino injection PMID:24733901
